MBL2 (mannose binding lectin 2) (part 5 of 6)
Homo sapiens, GTRD 20.06

Method: at least one ChIP-seq meta-cluster of the factor in the promoter, -1000 to +100 bp from the transcription start site

Bound genes, continued:
SCN1A AL138966.2 PRR13 ENSG00000230216 ITPR1-DT AC092608.1 FHAD1-AS1 HMGCS1 GNAS-AS1 EIF4G1 ENO3 POFUT3 QTGAL PRKCI ZBTB41 ENSG00000254779 WWP1-AS1 RABAC1 ZWILCH TMEM256 CEP78 GALNT16 TSSK6 ATP8B1 H3P33
LINC02482 MKRN2OS CIZ1 WASL-DT MRTO4 PIP5K1B SLC24A3 COMMD2 DMTF1-AS1 CSNK1A1 ENSG00000233825 HSPA9 TP53 KCNQ3 ENSG00000265125 SYNM PHYH CLK1 POGLUT1 PPP1CA ATP6V0A1 BPHL TMEM33 APC2 SYCE2
IFT80 DECR1 PM20D2 TMEM95 ZNF433 MIR6815 CRTC3-AS1 SH3YL1 ENSG00000259786 TCEANC2 EMC3 NDEL1 AL390294.1 UBE2V1 ENSG00000254553 GSK3B REPIN1-AS1 NR2F6 LARGE2 ERO1B IMPA2 ARMC6 BAIAP2 GRID1 AARS2
ENSG00000249112 AC087721.1 PDZD9 ENSG00000275017 RNA5SP155 ENSG00000280417 SKI ZNF45 TRAV12-1 RAD54B PYCARD NKX2-2 AC125603.1 CMARR ENSG00000234690 ZNF433-AS1 AC093277.1 NFIX CEP152 ANO9 PCNX1 ATP13A4 ELF2 TTC6 LOC124901582
AC091180.5 NSMCE1-DT CNPPD1 FBXO16 N4BP2L1 SLAIN2 TBL1Y AVPR1B-DT PLA2G6 TUBB6 RHOT2 SLC12A1 DDX11L5 SLF1 SPRED2 PNLIPRP1 APOBEC3B-AS1 RGS19 DHODH AC242426.3 ENSG00000268266 CLEC16A ENSG00000231648 STIMATE-MUSTN1 NCOA3
ARL17A RELN ENSG00000228839 LIMS1-AS1 LIMS2 SNORD114-31 PLA2G4C-AS1 NUP93 MIR548AW IQCH-AS1 ENSG00000204060 DIRC3 EBF1 TPP1 PLEKHG2 MYBPC1 SPINT1-AS1 PTDSS2 MYBL1 AL050403.2 ENSG00000247570 LINC01558 ENSG00000260081 SHC1 AC012313.7
SNF8 ENSG00000255725 LINC02052 ERVK3-1 GALNT14 AL807740.1 DAG1 PINLYP MUCL1 DNAJB14 CSPG5 MAN1B1 YAE1 GSC NRG4 NOVA1 FSTL3 SDHAP1 APIP CDC7 CCT6A ABCF1 NORAD MZT2B EIF4A3
ZNF512 PRKAG2-AS2 ENO1-AS1 HCN3 RCAN3 KANK2 RNU6-27P STMND1 RHOD CYP2J2 ZNF396 CARHSP1 GALNT1 PRKCH-AS1 AC096920.1 ENSG00000259867 LINC02724 AC131211.1 ARHGAP44 FAM149DP S100A11P9 SNHG8 ZNF207 FBXL6 ANKRD50
PRIMPOL VRK3 MCTS1 MIR3131 RNU4-91P TTC5 CYP4F12 PRICKLE1 CELSR1 UGDH ETNK1-DT ENSG00000225905 H4C16 PSMB8 DNAJC11 POGLUT2 C9orf78 PITPNM1 LNCATV MRM3 ENSG00000225416 ENSG00000280161 PROX1 SHROOM3 ENSG00000255104
CLNK PLPPR1 ZFYVE21 VTA1 ENSG00000272645 POLR3H DTWD1 LINC00680 PDX1 BYSL AGXT NDUFS6 P3H2 AC006116.6 TREX2 DNMT3B KITLG ENSG00000250357 DNPEP-AS1 RPS24P12 ARID4B LAMB3 REL GLMN LURAP1
ARHGAP20 TRGV2 LRRC58 IFT43 EDEM1 TZMP1 LOC124904242 ROR1 NDUFC2-KCTD14 MRLN NBPF1 AP4M1 AL390066.1 PGR CTNNBIP1 VKORC1L1 ENSG00000243491 RN7SL680P ADH5P3 CXXC4 AC007991.3 RBP4 TCF24 MTCH2 RANBP6
OCA2 B3GNT7 POU5F1 TTLL13 KCNB1 THRAP3 TRIM4 MAGOHB WDR19 ENSG00000235586 NCK2 CYC1 KRT80 RSPO4 ENSG00000254442 ENSG00000230530 CCDC158 COL13A1 BRCA1 H1-9P CCNB2 GSTCD SYNCRIP CBX3 ENSG00000271013
PLEKHA5 DMWD ACTR1AP1 GPR157 CZIB ENSG00000229666 PRNT TSPAN7 AF111167.1 KDELR2 BCAR3 PREPL NUDT11 CDCP1 RPS15AP26 CHKB AC008750.5 LRSAM1 IQGAP1 C11orf91 PCDH1 MTOR RNA5SP324 ATMIN FLJ33534
CYB5R3 ENSG00000227775 LOC124903372 SLC22A11 AC084211.1 DCAF4 SVOP FBLN5 WEE2-AS1 ENSG00000267312 CT62 KBTBD6-DT NDUFAB1 SMG1 ENSG00000218672 SHCBP1 CDKN1B TTF2 AP000842.1 RAB4B WNT9A VCF2 ZMYND11 CCNDBP1 PKN1
ENSG00000267533 CAPZB TM9SF4 UMAD1 ENSG00000197912 POMGNT2 ENSG00000249209 UNK PBX1 MT-ND4L RPL21P25 GLP2R TXNRD2 DBX1 MARK2 GPN2 SMAD1 NAMPT RPL21P66 ZNF770 AC000403.1 ZBTB43 ENSG00000270330 LOC100507562 GOSR1
IL4I1 TEF AL731537.2 CWH43 ENSG00000237351 HNRNPH2 CFD CIAO3 CDKN2B ADGRG7 RN7SL824P DHX36 ETV4 LOC112268032 KCNMA1 ENSG00000230882 PDGFRA ENSG00000178636 RNF13 AC006441.1 GLTC1 STXBP5-AS1 COX10 THAP9 NSG1
ZNF492 ROCK1 SYS1-DBNDD2 ENSG00000260404 ZNF530 FIRRE AC090193.1 ENSG00000188850 ENSG00000273432 ANAPC16 LOC124900402 SNURF SNORA63 ENSG00000228236 AFMID SDHC ACOX3 AKAP1-DT DMAC2 CRKL CENPT RCOR2 ATP6V0A4 AC087752.3 ENSG00000274605
ENSG00000280400 FAM20B SPHK2 GPHRA ZNF112 USP19 AL592464.2 CYP4F3 NXPH4 H4C13 MAP1LC3B AC126763.1 PIGP TSPOAP1-AS1 ATP6AP1 TBC1D8B ZNF517 ENSG00000230521 RAB17-DT LRRC14B DESI2 WRAP73 RNU6-535P KDM4D QNG1
CUL3 RNA5SP166 ENSG00000274322 IRF2BPL ADIPOR2 DTNA NME5 APLP2 AL356310.1 SELENOH SMIM1 ENSG00000280151 IFT140 HSF2 LIPT1 RNU6-343P ENSG00000232874 ENSG00000272679 TRAV13-1 STEAP2-AS1 PPM1A PDZD8 MYCBP2 BORCS8 SKIC3
SNHG15 CCAR1 LRRTM3 RASGEF1A ZNF833P ATP6AP1-DT A2ML1 LINC00365 SNORD45C MIR153-1 LOC100420298 ENSG00000224441 LINC02863 TSC22D1 AL135902.2 TAFA4 MIR22HG DYNLL2-DT ADCK5 SLC22A23 NOTCH3 LINC02798 AC006116.9 ENSG00000253695 S100A1
LGR6 GAPDH LINC00330 ENSG00000229766 TRPT1 NFKBIB FKRP ENSG00000248668 ARFGAP1 OR4G3P AC068580.1 AL031429.2 NPNT TNFRSF10B WDR93 ZFC3H1 AC079349.1 PIGO TLDC2 ACVR2A STON1 AL034428.1 ZNF32 ZNF888 RIPOR1
FANCA ZNF638 ENSG00000261431 AP005131.2 ENSG00000234494 MUTYH INPP1 RNASEH2B RAMP1 DRD3 HIGD2A NFIA-AS1 KIF26B RNU4ATAC16P DNAI3 AC011815.1 ENPP1 ENSG00000256514 AC027279.1 EXOC3L4 RGS3 MTFP1 RNFT1-DT RBM33-DT KPNB1
TMEM44 MLNR UBE2I PPIE KIAA1191 WEE1 ENSG00000267737 WHR1 C4orf36 C12orf60 ENSG00000279152 SGO1 SEC14L1 ENSG00000260282 PIGF ATP2A1 DHRS13 WDR54 NUDT5 CBR1 EML2-AS1 AC136424.2 GNG2 ENSG00000280530 CNTRL
C6orf47 MRFAP1 RN7SL51P LOC100422497 TRAM2 POGLUT3 ENSG00000256100 LAMA3 CNIH2 ENSG00000274798 SPACA6 NME9 GRAMD1C PCDH8 LRRC37A11P ZNF8 TRIM29 ASTE1 NIT1 ZNF621 ABCD4 AC072062.1 MGST2 MIDEAS-AS1 COX6A1
PLEKHA8 LRRC75A AC006483.2 ENSG00000258957 ENSG00000274086 LOC730338 PRPSAP2 MRPL19 IDH2 LOC101926907 VPS8 AC127496.5 AC006115.1 LRRC37A6P TTPAL ENSG00000228616 DUSP5 LOC102724768 PTENP1 AL358115.1 ENSG00000229694 SMIM20 SNX11 ENSG00000271430 IDS
NHSL1 ENSG00000283016 RPL7L1P9 HOXC9 FAAP20 DCLK1 ZNF84-DT HDAC3 SLC44A4 SERP1 AC005381.1 AGAP2 NOL9 AC114803.1 NUP133 CD101-AS1 ZW10 MCM8 PRSS56 CD2BP2 FRS2 CCBE1 ZNF747-DT ERVE-5 GHRLOS
ZNF142 ENSG00000283580 NOL3 ENSG00000272721 APBA1 ENSG00000250061 DNAAF1 STK17A TLR10 UNC80 LINC00316 CDK14 ENSG00000279850 WIPI1 HDHD5 HES6 AL008718.2 FRK SSR3 SLC30A5 ZDHHC22 ENSG00000283635 AC104187.1 LINC01623 ENSG00000227773
RNU6-1034P ENSG00000270234 RASGRF1 REXO2 LDAF1 PHETA2 ENSG00000229970 SH3D19 FAM91A1 WARS2 CACFD1 AC091212.1 TDH SFI1 NNMT PRKCE RNF121 C1orf74 MTCO1P20 GLIS2 ENSG00000249673 MGRN1 LCLAT1 ETFDH SEMA4F
HSBP1 PUM1 ENSG00000260806 ITGA10 AP004609.3 MAD2L2 ENSG00000249735 CEP97 PRSS12 STARD9 SMC5 RNF168 TMEM14B-DT ENSG00000276418 DNM1L ENSG00000225194 CNDP2 RUSC2 ENSG00000227177 DUS1L SDHAP3 LINC01637 ENSG00000223509 ENSG00000250522 LINC01345
SNORD19 CUEDC2 COA1 P2RX5 COA6 PSPC1 UBL4A LINC02259 ENSG00000197182 AC091588.2 PTPN2 ZSWIM6 TFG SPRED3 IGSF9 SP8 GSDMC SLC35H1 ENSG00000277509 NELFB ENO4 PHF21B CAP1 NGRN CHD3
MIR1915HG ENSG00000252787 ENSG00000140650 ENSG00000271855 IGHV3-23 ERICH5 CHST15 MIR3178 CCDC91 ATP1B1 AC018752.1 CYP26B1 TBX21 AL133467.2 DAP-DT KLB SMAD2 METTL18 ENSG00000267472 ATP5PF KRT75 EMP2 NAT10 SNHG17 MST1R
AMD1 ABCB10 FUBP1 LDLR BEND4 PDZD4 TPM3P9 MPPE1 CHST2 ZFHX4-AS1 DAAM2 AC010729.2 PI4KA AL158847.1 BTG2-DT PTPMT1 LINC02024 TNFRSF14 AL596244.1 CDK8 VPS35 CFTR AP001063.1 PRC1 ENSG00000280365
DCAF10 LENG1 CCZ1P1 PTPN23-DT TNFRSF21 AC008686.1 DNAH7 PRRC2C LGALS8 ARFGAP3 TRAPPC6A NFASC LAMP1 SOX12 MNMIP1 CISD1 IPO7 ZNF451 SERINC1 ENSG00000228613 HNRNPUL2-BSCL2 MAMSTR IL17RB ENSG00000264311 NFKBIE
DCP1B ANGEL1 IRS1 NLRP1 SYTL1 C10orf67 LOC124902062 EPB41L2 HNRNPA2B1 RBM12B-DT SMARCE1 FHIP2A TG SYN2 LOC102546299 AC005013.1 LOC124903074 NBPF12 GRHL3 OST4 RPL26 SUDS3 LOXL3 CASP8 LINC01703
ENSG00000271707 POM121 H3C1 AP005131.4 PPIF AXDND1 SLC17A5 FHOD1 GALNT2 PDS5B SNORD12C AC090181.2 TNNT1 SLC25A11 ARHGEF7-AS2 TMX2 FIRRM MROH1 ORAI1 CYLD-AS1 EN1 GMDS ENSG00000261832 TTC7B TFR2
GARIN5A SHOC2 HERC3 OR6C1 GIN1 RNU6-545P RBMS3 GCA AC024575.1 SPINDOC C6orf58 LINC02309 H3-3B TPCN2 PPP1R7 SLC16A2 WDR4 ENSG00000255236 TMF1 LOC105373418 FAAH RN7SKP112 SLPI LRRC38 FSIP1
CLDN7 ZYG11A LEPROT ENSG00000255921 ZNF337 ENTPD3 KCNN2 HMGN2 FOXB1 ZFYVE27 PLCG1 FOXC1 ENSG00000255872 PGBD2 LOC105371430 GUSBP5 FNBP4 WASF2 ENSG00000273812 DNAJA2 WDFY3-AS2 NFRKB NPR1 NDUFB5 ZNF736
ATP2C2-AS1 ENSG00000255113 EPB41L1 RSBN1 MNAT1 LTO1 DUSP11 ENSG00000254119 POLR2J4 PRRC2B ZNF425 ARPC1B ADRA2B IPO9 CAMTA1 SLC25A30 PEX11A TNFAIP8 ENSG00000261606 ENSG00000232044 ENSG00000249141 CHRNB1 ENSG00000271220 ANKRD30BL CRABP2
QTRT1 CEBPB-AS1 DMRT3 ZNF284 EIF2S2 TMT1A EIF6 GNAO1 LMBR1L MED10 STARD10 AC076968.1 MCM3AP-AS1 ENSG00000232105 HELB PCBP1 PTPRM AC023389.1 AL355001.2 CYP46A1 WFS1 COL12A1 MAN2B2 FPGS LINGO1
KIF26A AL360270.3 MIGA1 AC105219.2 MIS12 ZNF217 MAPT CCDC122 CDC26 NSD3 TRIB3 VASH2 SLC49A4 PIK3R3 MSRB3 UPF3B OTULIN-DT LINC01132 CDKN3 C22orf39 CHEK2 TAOK2 TRIP6 LRRK1 SDC4
TANK MED8 PROM1 FAM89A CEMIP2 SLC32A1 TSNAX ENSG00000280987 ARMC3 ATF7-NPFF ENSG00000279036 POFUT2 LPIN3 ENSG00000257847 RNU6-944P OTOP3 TWIST1 IL34 ENSG00000224043 SUMO1 MIR4634 ENSG00000253919 IFT74 FLNA AC005225.2
ANKRD20A8P EID1 ENSG00000274874 ENSG00000250726 CDS1 RNU1-108P MCM4 SLU7 DLG3-AS1 AKAP17A SCARNA17 RBBP8NL CASC8 TMEM98 ENSG00000254456 DCPH1 CEP55 VASN NAV3 ENSG00000267751 JOSD2 DRAM2 ENSG00000272752 IL33 CYTIP
SLC25A22 REEP1 LACTB HRH2 ITGB8 UQCC6 AL731684.1 ZNF623 ENSG00000230212 MTND5P11 ATAD3A BRINP2 MT-TY ADI1 TENT5C-DT ASAP3 PCAT5 DDR1 LOC105372244 C8orf34 LOC389199 MMADHC PADI1 SELENOK TWF1
DPCD LINC02987 LOC124903667 RCN3 EEF1A1P36 CAMTA2 C10orf143 DHFR2 ZDHHC1 CDCA7L ENSG00000257287 PIAS2 RPL26L1-AS1 TMEM8B ENSG00000233673 NETO2 PDE4DIP ANKRD39 CDK2AP1 CRMP1 EIF2S1 NICN1 CA11 ENSG00000255267 DDHD2
WAPL-DT STAT3 ECHS1 MTERF1 SCAP ENSG00000224647 KRABD2 TGIF2 FDX2 ENSG00000249942 ACHE ENSG00000267239 AC245140.2 ZSCAN30 ATG4B HACL2 KRR1 NR2F2-AS1 CCDC12 TMEM175 SPNS3 STARD3 NISCH LINC01511 CEMP1
OPRK1 RPL35A NIM1K NRARP FAM111B RANBP1 ERN1 TRAF3 MEMO1P4 DAZAP2 DYNC2H1 ANKAR ENSG00000255330 NDUFV3 RNGTT SNHG5 RAB12 ENSG00000267142 RMDN2 LIPG ARFGEF1-DT PPP2R5B AC026358.1 P4HA3 AL161782.1
TJAP1 MIA3 RPS17 PPP1R14C TMEM50A SKA2 Z93930.3 ENSG00000252296 LIN7C AL358472.4 DCK ENSG00000275589 TTC39C-AS1 C2orf72 SRSF8 SAPCD2 NUDT13 CDADC1 CR392039.4 SYT17 LOC124901990 GPS2 NUDT16L1 RAB3IP ENTREP2
KDF1 PCDHGB1 LOC105372480 AC015712.1 AC008567.2 ENSG00000250546 ENSG00000254065 C2CD5 BMPR1A ABCD1 TEX2 BRPF1 STKLD1 YBX2 MRPL14 ZBTB12 OSBPL11 DNAI7 SNHG16 SALL2 MYO3B-AS1 VWCE PTPN4 ZNF781 CCDC77
TACC3 TVP23B DCTD DLX6 MKX MICALL2 RXFP4 LOC124905119 ENSG00000278966 AC068051.1 ZNF48 FABP5 ENSG00000277809 ERP44 XPOTP1 RAD50 RN7SKP114 AC005288.1 AC093620.1 CCDC88C TEAD3 GALC LOC645967 ENSG00000220540 AL139424.1
RMP24 RRP9 ENSG00000271888 LMO2 BICDL1 FXR2 SHB BCO2 PIM3 SLC16A14 ITGB1-DT RTTN MOV10 TRIT1 DBR1 REEP3 EGF PHF5A LY6G5C CCT7 NUP160 DOP1A PROCA1 SMCO4 BANP
AC106789.1 C11orf97 AC064807.3 ENSG00000255198 MIR6811 Z98752.4 SAFB2 COTL1 UTP4 PNRC1-DT RNU2-19P REEP4 POLR1G TMEM117 FAM114A2 RP1 L3MBTL2 KLHDC7A PALM2AKAP2 AL022157.1 LOC105371062 BPIFB3 HMX2 MT-TA OAS3
SERTAD3-AS1 CHML BRIP1 RWDD1 ZNF273 CNDP1 Telomerase-vert SELL LINC02756 RFK ZDHHC23 ZNF506 NFS1 ALDH1L2 MLPH WAC TEX14 AC100791.2 ENSG00000188459 C4orf46 MYO9A FARS2 TARM1 SLC7A7 MIR223HG
MYCNOS PHF10 ENSG00000272931 RPL24P8 BTBD3 CWC25 LRMDA NUDT21 DDX3Y ENSG00000258924 PTPN23 LOC105370103 PITX2 CCL28 ZBTB49 MRPS31P1 CNNM2 MACO1 SERPINB11 HPS6 TUBA3D FXN CNKSR2 RPL17-C18orf32 EIF2AK3
LOC100288208 ENSG00000254010 ARHGAP18 OPA3 MIR4251 IL13RA1 AC087620.1 ENSG00000214869 ZNF784 LOC124900472 PARP12 RDH10-AS1 JAK1 ENSG00000223797 HEBP2 AC006058.3 RPS2P46 MRPS14 RN7SL228P CLDN3 LCMT1 ZNF326 AC005486.1 SNAP25 FBXO45
ZNF304 UCHL3 ENSG00000215221 LCDR MIR4435-2HG LINC01252 C5orf47 RTN3 ANAPC11 ENSG00000271099 ZNF141 ENSG00000269516 UBL7 TRPC4AP MIR3181 B4GALNT4 KIF21B ARLNC1 ENSG00000254860 AC010198.1 HIST1H3C PKNOX2-DT ADAMTS19 COX7A2L MYCBP2-AS1
ANTXR2 SNRNP27 EHBP1L1 GH2 ENSG00000251298 ZBTB40 ENSG00000233270 RNH1 ENDOG ENSG00000277602 CDK4 PAN3 ENSG00000245958 LINC02288 SGPL1 ADAR INSIG1 NAXEP1 LMCD1 GTF3A CCDC28B ENSG00000270024 BORA NEK3 NAPB
GLMP GORAB-AS1 HYCC1 GTF2IRD1P1 PCED1A BLOC1S5 AP001267.2 LINC00184 PHC3 PEX26 CENPU SPINT2 ENOSF1 NRBP1 TRGV1 WDR77 LOC105372165 ZNF2 YTHDC1 AGPAT3 SYNJ2 CTSZ ENSG00000111780 KAZALD1-DT CCNT1
TMEM198 ZNF790-AS1 ENSG00000246627 GLRA1 DYRK2 AP003064.2 PREB DNAJB12 PLCXD2 MTAP ZNF91 SLC36A4 ZMYND10 ENSG00000254363 HACL1 PDCD2L DENND5B NUP54 ZDBF2 GTPBP1 GGH LSP1 KBTBD11 TMOD1 QRICH1
YRDC UBE3C SGO2 ENSG00000249257 AR KIF3C RPL7AP35 TIPIN RHPN2 COX6CP7 ENSG00000269533 MYCNUT ENSG00000256748 TFRC NAV1 CALR ZNF502 RUBCNL HCP5 CAPZA2 C11orf96 MBNL3 KIT ENSG00000250762 LRRC25
IDE ALKAL1 ASAH1 NAA40 KTN1-AS1 KMO NEK7 TMEM184B THBS4 AC004839.2 TRIOBP PXMP4 DLGAP1 SLC22A3 JAGN1 ADAM32 TMEM258 PDLIM4 TRAV8-6 KICS2 NEURL1B AL096803.4 ERRFI1 EFTUD2 ENSG00000197536
PCGF5 PSMB1 ENSG00000283366 GTF2H5 RALB AL732314.6 VARS2 GRK3 ENSG00000199815 C20orf203 AC002470.1 CASP6 ZNF629 SOX9 GPRC5C SUSD5 ARAP2-AS1 FLJ38576 STAT1 C1orf50 MS4A8 ATG13 GLYATL1 AQP7 AC000120.1
SYT9 CFAP58-DT SLC12A6 BRINP1 IREB2 LINC02791 LOC105372705 MRPL44 PSMB4 ZBED3-AS1 MFN1 TLE3 STIL RPF2 ENSG00000273297 AP2M1 ATPSCKMT ENSG00000260519 ECI1 PRR14 ENSG00000250634 PLA2G15 ENSG00000281311 AC135388.1 AC026770.1
ENSG00000257159 LOC100420127 PDGFRB ZNF490 AK2 AC110285.5 RETSAT STK26 TMEM38B AC010145.1 SLC16A7 CMC1 DLGAP4 HAL DDR2 CA10 TRIM47 LINC02569 RHOA SLFN11 NUP50-DT NCOA5 PTH2R CYSTM1 PABPC4
TAGLN2 EIF2B3 FUBP3 TCERG1L EID2B RAMP2-AS1 NFKB2 ENSG00000206120 PSMD10 MIR1302-3 MIR4799 ITCH DTNBP1 TNK1 PAK1IP1 SKIC2 FNDC5 IKBKG U2AF1 GPCPD1 ITGA4 FBXO48 CFAP69 ENSG00000283619 AP002892.2
GFPT2 HUNK RAB14 LPXN REG4 LTB4R2 RAB3GAP2 ZFHX2 DEAF1 MAMDC2 HSPA13 PLEKHM3 AC133552.5 NUTF2 SNORA14B PSMA7 CD226 RNVU1-6 GSTA4 PHF7 CYP2C8 TFB2M POMZP3 ZBED3 CFAP61
MCF2L2 ACTA2 CREG2 ARNT2-DT MT-TW ZNF544 LCP2 RNF38 LINC02593 ZBTB44-DT NPAS3 FLT3 MACC1 DRC4 UNC50 AC074044.1 SRRM2-AS1 IL1B GCLC ADGRF3 VPS41 TANC1 ENSG00000142539 PCMT1 PDE4DIPP6
GRK5 CDCA2 NTRK3 SAT1 WDR87 PRPF19 ENSG00000282278 ZNF233 ENSG00000218586 PROSER2 ENSG00000251396 RNA5SP89 RNF19B ENSG00000232480 PLEKHA4 HELZ ENSG00000273623 PARK7P1 HMGN3-AS1 DIPK2A SAMD14 TXNDC9 AC009088.3 PUSL1 TGS1
ENSG00000004866 TUBA1A COL2A1 STK11 PTGES3P4 ENSG00000262633 GPM6B SPTB AL121790.2 HIBCH CFAP210 BTG2 ZBTB37 CENPO ENSG00000272384 HCG18 MYD88 COL25A1-DT MIR4734 UBE2J1 EXO5 ENSG00000279956 DPPA3P7 CFAP54 CCDC71L
USP39 MKRN2 FBXO7 RNASET2 COPS9 RFPL2 MAP7D1 CHCHD5 DNAJC27-AS1 FRMD8 ENSG00000259381 ZNF664 POLH ZNF136 VPS4A UGGT1 JAKMIP1 DPY19L2 ENSG00000167774 H2BC16P NCBP1 KIF3A PIGUP1 MAD2L1 REL-DT
ENSG00000271779 FXYD6 PGAP1 ANXA11 AL139286.2 RSL1D1 RSPO3 USP16 RPL35AP14 ENSG00000237301 RASGEF1C ABHD13 AC012291.2 NDUFV2-AS1 GTF2A2 MIMT1 FAM120C TRIM68 AC015795.1 GPR180 PPHLN1 MRPL20 ENSG00000176882 CHPF2 ILKAP
NADK ZNF286A EXOSC2 ENSG00000232104 ZNF264 GABRD RNA5SP21 MIER2 MIR6790 SERINC2 CCSER2 ERLEC1 ARID5A NEU1 EMC1 ADCY4 AL139254.1 ENSG00000267228 CSGALNACT1-AS1 PTGES3 TDRD10 ARPIN CFAP298-TCP10L DENND1A RHBDL3
ENSG00000267581 ENSG00000246100 FSCN1 PTGES2-DT DRG1 THAP11 SLC25A45 ENSG00000229792 LRRC7 ENSG00000188985 LCORL LINC01886 TTC21A ENSG00000152926 DNAJB6P5 HADHB ACCS LENG8 ENSG00000269118 HAUS5 C1orf162 CHRAC1 LINC02985 SNHG20 CALB2
ENSG00000225975 RNU6-864P TGFBRAP1 MIR5696 PDHA1 CCNC NUCB1 STRIP2 ETV7 ZFP28 PSAP RBM6 RAB28 PDE4A TERF2 TDRD1 TAB2 TRAV36DV7 ZNF503 STRADA GINS3 ENSG00000278865 TOX NTF4 IGKV6D-41
ST6GALNAC4 AC067750.1 SLC16A5 AC011481.1 TCP11L1 VPS16 PLA2G4F AC005692.2 C3orf49 HSPBP1 PLBD2 SMG7 DAND5 VTI1B THAP3 RPL13AP17 SUPV3L1 TMEM179B GPR107 ENSG00000258748 RNU6-570P PML TACR1-AS1 MDN1 H2AC21
LOC392145 TRAJ60 ENSG00000181227 SNORD35B PARP3 AC108025.1 LINC01144 FBXL7 PRDM2 RETREG3 TSR1 TBCD GATA4 DPM1 PKNOX2 RNF24 CCNB1IP1 THADA CAPZA1 TCN2 SPMAP2 ENSG00000266013 HCCS DIXDC1 PTPRD-DT
APAF1 ISYNA1 MYL5 ZBTB38 BIK NOC3L AC112907.1 GATA6 B4GALNT1 PSORS1C1 AL021026.1 ZCCHC14 FTCD CRTC3 CTNNAL1 ROMO1 FAM81A ENSG00000215237 AP001107.2 AL031665.2 SLFN5 FAN1 RGS5 AC073050.1 ZNF850
TBC1D20 PICART1 GSR IRX6 ENSG00000100101 GGACT COQ10B LNPK NOX1 ENSG00000226435 FLI1 EIF4A2 MORN1 LOC124900204 NFYC YWHAZ ABR RFC2 PCDHB5 AC013565.3 TSPAN19 SNORD114-1 MED15 H3C10 MIR3913-1
SEMA3E PCMTD2 SCYL1 TEX48 CDK3 TOP3A EIF2AK4 HCG9 VSTM2A TEDC1 PDCD10 MIR4755 LINC00898 POLD4 ENSG00000229204 LARP4B SFT2D2 ERI3 NOMO2 WDR45B AIRN ENSG00000279691 AGO1 MIR5685 ENSG00000272801
MAN2C1 AC021594.2 SLC46A2 BNC2 THAP2 ENSG00000228835 LASP1 EFCAB13 C8G ENSG00000247381 DUS2 COX18 ENSG00000251445 CLASP2 SARM1 SF3B5 FFAR2 EEF1AKMT1 OSER1-DT LOC100289568 NEUROG2 WDR13 PRKAR1B HMGCS2 ENSG00000255254
FHL1P1 AMN1-AS1 RBM15B MCM7 ENSG00000283000 DMPK NUBP1 CNTNAP2 KCNJ2-AS1 NCBP3 SIM2 YBX3 ENSG00000224069 KATNAL1 ENSG00000214772 MLEC PDE5A RAD23A PPP1R9A ZFHX3 ZNF627 MEF2C RAB3IP-DT CIMAP3 QRFP
ENSG00000279630 AL158152.2 ZSCAN31 SVIP GIT2 PTGES MIR3185 LOC101929698 ENSG00000272162 CCDC83 UROD AC008268.1 ENSG00000249686 MFF ENSG00000197943 OCEL1 CBARP CFDP1 ENSG00000249947 DNAJB5-DT RABEPK CLDND1 PPIL6 ENPP3 ZPBP
IQGAP3 TPRA1 RPL10A ACYP2 UBQLN1 CENPV AL359706.1 FAM66C ADGRB2 USP44 LHX6 AC016722.3 PVALB ENSG00000280177 RNU2-39P UBN2 ENSG00000231916 LMOD1 ENSG00000267179 MIR6068 ENSG00000257818 SLC9A3-OT1 PALLD TMEM210 BLM
PSTPIP2 NIBAN3 ZC3H7B FUT4 SEPTIN7P13 AKT1 ZNF446 ITGA11 EXOSC5 PUS7 DRD4 TACC1 BARX2 PADI2 IQGAP2 HIST1H3B ENSG00000216316 ENSG00000253964 FGD2 ENSG00000283321 TTC12 RHEB IVD DOCK7-DT UBE2CP2
RILPL2 ARSD ENSG00000276116 ENSG00000250629 CDC42EP3 LINC02356 LOC105376944 PPP2CA SPCS1 SLC30A7 EEF2KMT LOX ALPL DGKH ZZZ3 PCDH7 LRRC14 ZNF295-AS1 ZNF460 BMP2K LINC01168 LINC02166 MYB TM2D1 ENSG00000279243
ENSG00000223653 PEX1 AL391262.1 AC009495.3 ENSG00000223734 NUCB2 C5 TSKU PPP4R3B MAP3K12 TCAIM ENSG00000231079 SCARNA2 CACNB1 SEC61A2 ISG15 FAM161A DXO MPND TEPSIN DNPH1 ADH1C SUOX ZNF510 PAQR9-AS1
NUTM2A-AS1 AL355472.3 PAN2 ENSG00000248861 AMFR ENSG00000280232 MED7 PLEKHA6 KIAA1586 NOTUM ENSG00000259322 CRB3 PIH1D2 OSR1 ENSG00000215512 LINC02709 C11orf71 NOP9 BCL2L2 PRMT8 ZNF222 LINC01775 RBM25 PHF6 ANKRD40CL
SOX2 PHGDH EIF3F AP3M2 RPUSD1 RAG1 LGR5 PDLIM3 FZD8 ADARB1 SNORD58B NCOR2 ENSG00000280046 ENSG00000261130 ENSG00000244193 RPS15 BHLHE40-AS1 NPPC ELP1 RPL23AP79 ENSG00000271741 CBX6 PRXL2A SPATA41 MIR4672
DET1 ZNF839 HOXA-AS3 LOC105372710 TRAP1 TMEM130 AC008655.2 COPS2 CMKLR1 PHACTR3 FOXD2-AS1 MYEF2 KDM4B PRDX1 ACVRL1 ENSG00000259418 LOC124901405 MPV17 ZNF570 ENSG00000267191 CCNF MCIDAS PHETA1 ENSG00000280444 CTDSPL2
ENSG00000273249 ENSG00000227038 TCEANC ENSG00000276685 ITGB1BP1 IKBIP ENSG00000260131 KRT18P15 ANKRD36C PDE6C ENSG00000249679 ENSG00000232634 ENSG00000226038 NOXA1 AP5B1 VDAC1 HSP90B1 PTMS PLEKHO1 ALKBH4 MRPS34 PIK3C2B EEF1DP2 ENSG00000246560 KANSL2
ENSG00000249421 ING5 ERICH1 LINC01750 PCSK7 TGFBI AP003068.3 ST18 GADD45B MIR3165 WDCP KANSL1 NECAB2 LMLN SMARCAD1-DT ENSG00000279753 TRIB1 TTLL4 LINC00339 LDLRAD4 ENSG00000260093 GJB2 AC032019.1 CTBP1-DT ENSG00000215452
TRIP13 RNF138 ENSG00000184012 MCM3AP CHIAP2 SLC18A1 HSPG2 PDSS1 LCP1 NR1H2 FCSK LOC124903629 SLC12A2-DT ENSG00000243498 ENSG00000232098 ALKBH1 SLC60A2-DT DLL3 MIR378D2HG AC018685.2 GRK2 SFMBT1 AC024267.6 LOC100996660 STYX
ZC3H7A CHRM3 DGCR6L TRIM41 TTLL3 COL11A2 AC004771.3 SMIM24 RNU6-450P CTNS RNLS VIM-AS1 TRAF7 SEC23B RTKN2 ARID2 TRIM62 PPP6R1 ENSG00000260007 HDX PRELID1 SRSF9 E2F6 PTPRU PRAC2
ACVR1C RNA5SP304 LHCGR AC034102.3 PSMD14-DT UGCG NEK9 ENSG00000260219 FZD5 TANGO6 SIRT3 EVX1-AS H2AC12 LINC02453 HEY2 SLC7A11 LEMD2 HSD11B2 PDE7B SDCBP DROSHA SLC22A5 PIK3CD KRABD3 PCDHGA5
MED17 NAA30 REEP6 ZYX TMBIM4 NEMF GMFB UBXN11 AC007601.2 CCDC43 AC079790.1 ACTG1 TAF11 OSBP2 GRHL2-DT FARSA ENSG00000258507 ZNF394 CCZ1B PLCD1 ENSG00000242337 LOC101929408 KLK4 PTOV1-AS1 RPGRIP1L
MAP3K14 NEXN TBCC TRBV13 HSD17B1 OXCT1 AL132642.1 AC104123.1 AL365203.2 NFE2L3 DLL1 MINDY1 TUBB8 ODAD2 GOLGA5 FBXO30 BCL2L12 RSPH14 RCL1 ALOX5 Z99572.1 USE1 GCLM FOXG1 TCEA3
THAP7-AS1 PPP2R2C YOD1 LRIG2 GREB1 ENSG00000226314 ESPN EPN1 AL021578.1 GPATCH3 F2 MARCHF4 FAM9B NPHP4 SATB2 BRME1 ENSG00000279530 ZBED8L POLR3A LOC124902439 PCDHB4 PHLDA1-AS1 ZMYM6 P2RY2 IMPDH2
TUBA8 CENPM BNIP2 SPINK2 ST14 CMTM7 MEIG1 ATOH8 AC092807.3 MAP4K4 PHRF1 MEAF6 NMRK1 NUDCD1 GIGYF2 ENSG00000232342 IRAK3 UQCRFS1-DT NRDE2 DMRTC2 SNTB2 SIRT2 TLK1 AC118754.2 AC011445.2
PNMT ASTN1 THAP12 COX16 TPMT KIF12 H2AC25 DNAJC19 TPM1 ENSG00000235050 NXPH3 PLCL2 TBC1D2B ANTXR1 RAPGEF4-AS1 RNU1-5P PDGFRL PDAP1 MRPL42 LONRF3 PIP4K2C ZNF22-AS1 LRRC51 MIR4795 ZNF428
ENSG00000280230 PKIA MAOA MPC2 KANK4 IFRD1 ENSG00000274259 NCKAP5L ENSG00000265257 RPL5P7 IGFBP2 BRD7 SYCP2 UBE2Q1 ECHDC1 GTF2H2C TSFM PIGC LOC124902108 AP000944.1 GINS2 MIEN1 RASSF3-AS1 SNX5 RNF4
EPHA5 CCDC18 ENSG00000280904 BIRC6 KRTCAP2 SEC31A RPRML GNAO1-DT SLC30A1 MRPL32 MIR4422HG RNF103-CHMP3 ENSG00000238287 OGN ENSG00000255669 ENSG00000273433 ENSG00000263312 GUCY1A1 ELL BCL2L2-PABPN1 ZNF543 INSL5 ENSG00000270177 CCNQ ENSG00000277922
VWA8 ENSG00000255014 FANCE CD63-AS1 HAR1B PLEKHG3 ENSG00000228933 UQCC4 MYOM2 HNRNPCP9 MGAT4C CCNY FAT3 GRIN3B RPS23P5 IER5 SYNRG RPL36AP21 SNRPGP16 UHMK1 EFHC2 CHRNA2 KIAA1671 ENSG00000272081 UBE2D3
MAJIN BRD4 ACOT13 PHAF1 TEN1-CDK3 COPS3P1 FAM111A OSBPL9 ENSG00000281039 LINC02722 CCDC73 HEATR3 RN7SL826P AGL CACNB4 ARHGEF1 SMIM10L2B AP001178.1 PRP4K NELL2 ASAP1 ZNF765 IDH3G KIAA1549 TAF2
EDRF1 LINC01494 IKZF4 SEMA3D IL4R STK4 LINC02432 TDRKH AC083806.3 WDR5 FIS1 TOP3B MIER1 SMIM13 RABGAP1 ENSG00000228322 CTSA MTND4LP26 SFT2D3 ENSG00000271714 SAMD11 RIMKLB CTNNA3 AC004854.2 MEI1
TSSK3 CYB5A ZFP3 LSM2 ENSG00000224467 USP11 ZNF202 PXN INPP5A AC103703.1 NFKBIL1 ARHGAP40 ENSG00000214283 LOC124900193 VMA12 CUTALP NELFCD NCAPD3 PPP1R12A-AS1 GBGT1 AC013394.1 CCDC85A CYRIA ENSG00000236405 ENSG00000258658
SYNC ENTPD2 TMEM220 AP001267.1 ENSG00000164053 HECTD3 ENSG00000254067 UNC13B ENSG00000206145 ENSG00000248101 ADAMTS2 NRG2 ENSG00000234279 TMED6 SMARCD1 LPCAT2 HIP1 AL022313.2 COL16A1 BCAT2 PSMA6 ENSG00000249898 CCDC97 CMTM3 SIX3-AS1
AFG1L GTSE1 MRPS31P5 SPIN4 ADNP-AS1 ANK3 AC018521.2 KLHL36 PARD6A SLC9A5 C1orf35 ZMPSTE24 SERBP1 GAS6 LOC124904769 ALOX12B AC092944.1 HDHD2 AMDHD2 AP001107.5 GRB14 SETD2 IL7 ABCC2 SPTSSB
PAF1 PCOLCE2 ENSG00000236519 RHBDD3 PHLDB1 RPLP0 H2BC13 STK25 CPEB4 UBE2Q2P1 PITPNB EHD4 GRPEL2 SOD2 AL354919.1 LATS1 ZCWPW1 PLEKHH3 AC093496.1 CHCHD1 KANSL1L TMEM121 SOX7 MIR4669 CNGA1
AC079336.1 GALNT10 ANKRA2 LINC02845 RNU4ATAC18P LINC01569 RBMS1 RN7SL127P ZSCAN25 INTS11 ADAMTS9 ENSG00000247199 SYTL2 PCYOX1 TSPAN9 GLS2 GDA NDUFS2 TMEM186 HEY2-AS1 LINC02236 ENSG00000228242 PTCD3 PRR36 WBP4
GALNT12 LMBR1 WFDC3 ENSG00000216621 METTL4 GOLGA7B ENSG00000269966 ENSG00000229539 FAM157A ANGPTL6 PPCDC PEBP4 LDB1 SHC4 NKAIN1 PRKAB2 EVL UBE3D TTC14-DT EZH1 ENSG00000246283 ZNF135 RPL6 GPX8 GPX3
S1PR5 C8orf76 TBX18 SPTAN1 GPN3 LINC03048 UPF1 CACNA1G PPP4R4 ENSG00000276030 LOC101928965 UBL5 MIR361 AC008652.1 DNAJA4-DT ACTN4 SYT9-AS1 PRMT9 TRAK2 SLC25A5 MSI1 POMT2 TAOK1 LINC03100 HMGA2-AS1
MMP24OS FUCA1 LOC124900325 CASKIN2 VTRNA1-1 AC019131.1 NDUFB2-AS1 ADD2 FRMD3 MIR4453HG RELL1 AGK-DT SCAPER MTHFD2 PELO-AS1 RAB5A CHMP3 C11orf58 RORC MIR1538 ENSG00000179342 ITM2C WRNIP1 ADISSP AL161772.1
ENSG00000227118 ENSG00000230091 ZNRD2 GLG1 PDXP PTPRQ TOMM20 NUDT17 SEMA6A-AS2 RNF213 UBAC2 AC073869.5 ARL14EP ANKLE2 BHLHE23 TUBG1 ATP2C2 TPM4 DAB1 CACNG6 AC093879.2 HNMT LINC02716 PRR16 AC022201.2
CDK12 IGHV3-6 ETFBKMT B3GALT4 AL356259.1 FEN1 ZNF585B ENSG00000235912 ROCK2 ENSG00000225613 VANGL1 AC091062.1 TMEM115 NCAM1-AS2 USP6NL PLA2G4D SLC25A40 ZNF684 STX19 ASB8 MSL3 SINHCAF GADD45A RPL10P11 RAB33B
DNAJB5 ENSG00000258539 ENSG00000276302 KCNH6 IRF2-DT ZP1 RUNX1T1 YARS1 LRRC23 ENSG00000250159 ENSG00000279453 ENSG00000229931 ZNF767P ACTR1A AC121338.2 PLSCR4 ATXN7 ERCC6 ZBTB26 ENSG00000228624 SNX13 JTB ADORA2A PLCB3 CD302
AC018690.1 ZNF549 ACOX2 THBS4-AS1 RAP2B SLC30A3 RHOBTB2 CSTPP1 FAM168B AC021188.1 CCNT2 IGFBPL1 SORCS2 FZR1 AL365436.2 THAP5 MALL LYPLAL1 ZSCAN16-AS1 TSC1 LRRC8B RPL21P42 ENSG00000271474 BTBD10 JUN
KLF7 SHISA3 ZNF808 ENSG00000258101 RPS24 DPY19L2P2 EMILIN3 VAX1 OCLN SLC9A9-AS1 ANKFY1 PRR5L NRAV AC092422.1 UBE2L5 ZNF513 CYB561D1 ADAM33 WDR90 UTP14C KLHDC3 OXA1L IFI30 NHP2 PCIF1
ENSG00000271278 CTH CYP1B1 AP001062.2 CDC25A ENSG00000255369 COL14A1 AGAP1 ENSG00000231294 BMS1 AC080013.5 ZKSCAN5 INSIG1-DT RFC5 GALNT18-AS1 YBX1 ZNF302 AL158151.3 TOR1AIP1 ACOT7 AGO4 AP5Z1 SF3B3 SPINT3 USP34-DT
NAA16 FAM151B AP001172.2 ENSG00000258017 ENSG00000280187 ZFAND1 FAM86GP ZNF345 PPFIA3 ZNF280C LRRC49 USP1 ALCAM STAU2 DNAJC25-GNG10 BRK1 PERP HOXA9 TNFSF12 SLC27A2 ENSG00000267475 ELMOD1 ZNF343 CATSPERD TXNDC11
SLC4A4 CCDC140 ZNF365 LINC01535 AC020656.2 MTF2 CLPTM1 ENSG00000230482 LNP1 CYP2U1 RPL22 FGGY CCDC88C-DT SNX30-DT RAB4A-AS1 LOC105378798 TRAPPC9 ZNF613 COQ7 JMJD7 UBIAD1 KAZN LOC105375614 ARHGAP27 GPR141
ACBD3 ENSG00000258741 ZNF462 ENSG00000159712 ANO2 AL365295.1 HNRNPA1 TMEM272 RNU2-4P RARA SREK1 TMEM120B TMSB10 ENSG00000233891 CPLANE2 AL133396.2 AURKA ENSG00000229338 PRCC NEUROG1 LOC124900275 EML5 CPD AL023803.3 ANXA6
METTL14 DDX10P1 MCF2 GANC AC007655.1 ADGRG6 LINC00629 ENSG00000228323 KCNQ1 TRIM25 MLLT6 ACSS2 PRR15L PDE4C EIF4G2 FBXL8 RNU4-86P CTDNEP1 NKAPD1 ARPC5L CPPED1 DNAL1 AP5M1 ADAM15 DOC2A
LINC01143 HMCES PET100 SLC25A21 MT-ND3 EMC1-AS1 LOXL2 ARHGAP19-SLIT1 ALDH1A3 SLC25A5-AS1 AC005785.1 RAD52 ADARB2 RNU6-8 STIM2-AS1 RRN3P1 MIR181D DRD1 AC001226.1 AC018814.1 NKTR AC018511.1 ANO10 ADAM29 C10orf88
PIERCE2 ENSG00000266904 UBE4A RPL13P5 ZNF665 ZNF3 PGAP2 SHISA2 SLC38A1 TAPT1-AS1 ENSG00000219159 ITGB3BP SGK1 AL031848.2 DUT-AS1 WNT11 B4GALT6 NAGA VPS33B-DT OAS1 TMEM131L SQLE LOC107986337 RHBDF2 SEC1P
CATSPERE EBF3 MT-ND6 KDM2A PRKAR2A-AS1 SNX22 NDUFAF6 CRIM1 TINAGL1 EFNA4 PTENP1-AS M6PR ARNT TMEM141 ZNF565 DHRS7B AL157392.3 GLO1 MEIS2 AC020659.2 POLG2 ERMARD MRPL28 RNU6-9 UNKL-AS1
ENSG00000250678 RAB24 LHFPL3 GALNT9 LINC02412 LINC01770 RNU7-116P VPS13D BBS10 ARIH1 TXNL4B VPS50 IFI27L2 CLASP1 FARP2 ZNF311 IFTAP CLIC4 MED21 CCP110 ENSG00000238085 LINC02268 ENSG00000259084 GNA11 SLC5A3
EXOSC6 ZNF358 CUTC MLF1-DT TDRKH-AS1 RREB1 ZSCAN16 ENSG00000250385 METTL24 PRDM10 TRIP10 WDR3 TMPRSS13 LINC01730 GALK2 ENSG00000256650 TIMM21 SEC16A NMUR2 ZAR1 LZIC CXorf38 SACK1F TRIM27 GUCY2D
GLI4 PTPA MIDN AHSA1 ENSG00000236153 RPF1 TSHZ2 TMEM170A EPHA1 DIO3 SETD5 ENSG00000235901 ENSG00000225205 SLC71A1 OCIAD2 TATDN3 NAB2 FBXO17 AL390816.2 HOXA6 ALG10 NEDD8 TRMT112 IGLV1-51 ZNF432
FBRSL1 COMMD5 ENSG00000279673 ENSG00000267750 ICA1L INAVA FAM13B RNF8 ENSG00000259316 TSEN15 COX20 GLYATL1-AS1 PCDHA13 ENSG00000261595 CNOT3 GREM1 LOC124900291 WBP2NL RPL7AP47 AC008406.3 VCP MASTL TUBG2 DCAF11 ENSG00000251301
PAIP2 AP000821.1 AC026780.1 AC026458.2 RAB35 RPL7L1 SUN1 NUP58 KPNA3 GLDN NANP EPCIP-AS1 RCBTB1 RAB3IL1 ESYT1 LOC105375875 DDX41 ARPC1A TMEM200B AC129510.1 PRKRA ANKMY1 ENSG00000277782 AC012485.1 PRPH
SLC6A8 LINC-PINT ENSG00000254105 NDUFB10P2 AMZ2P1 ENSG00000255121 IAH1 ENSG00000225869 TLCD3A ENSG00000271495 SLC35D3 ATP6V1A ITPKB-IT1 ENSG00000226965 FN3KRP ENSG00000226954 PPFIA2 ANP32B BMS1P4 TRIDDENT ADAMTS5 ENSG00000267618 AC092279.1 ENSG00000278830 FAM225B
